Organism: Homo sapiens
Source: Gene Ontology annotations
Aspect: biological process
Evidence codes: IDA direct assay

Genes annotated directly (4):
- HLA-DRB1 (major histocompatibility complex, class II, DR beta 1): involved in, IDA PMID:15265931
- HLA-DRB3 (major histocompatibility complex, class II, DR beta 3): involved in, IDA PMID:19531622
- HLA-DRA (major histocompatibility complex, class II, DR alpha): involved in, IDA PMID:15265931
- CD55 (CD55 molecule (Cromer blood group)): involved in, IDA PMID:16818763

Further genes annotated to more specific terms (34):
NFKBID, PRKCZ, NCKAP1L, SOCS1, TNFSF4, EP300, IL12RB1, BRD2, ZBTB7B, CD86, AP3B1, ANXA1, FOXP3, IL12B, NFKBIZ, CD80, MIR21, BRD4, OPA1, RARA, PRKCQ, SOCS5, IL23R, TGFBR2, NLRP3,
IL18, CD81, CCL19, IL23A, LGALS9, XCL1, GPR65, MALT1, KLHL25

GO term: positive regulation of CD4-positive, alpha-beta T cell activation
Any process that activates or increases the frequency, rate or extent of CD4-positive, alpha-beta T cell activation.
Identifier: GO:2000516
Parent terms: is a positive regulation of alpha-beta T cell activation; is a regulation of CD4-positive, alpha-beta T cell activation
Regulates: positively regulates CD4-positive, alpha-beta T cell activation
Child terms with annotated genes: CD4-positive, alpha-beta T cell costimulation (1); positive regulation of CD4-positive, alpha-beta T cell differentiation (31); positive regulation of CD4-positive, alpha-beta T cell costimulation (1); positive regulation of CD4-positive, alpha-beta T cell proliferation (5); positive regulation of T-helper 2 cell activation (1)
